Set: Dextrocardia
Species: Homo sapiens
Database: Harmonizome dataset DisGeNET Gene-Disease Associations
Link: https://www.disgenet.org/browser/0/1/0/C0011813
Set type: disease
Association: gene-disease associations curated from genetic association studies
Measurement: genetic association by data aggregation from genome-wide association and other genetic association studies

Genes (30):
ZMPSTE24, RSPH9, MARCHF1, TMEM258, NEK1, PKD1, CEP120, HES7, MKS1, AHI1, NODAL, UBR1, CRELD1, MYRF, PIEZO2, CPAP, CFAP53, INPP5E, CEP41, COL18A1, LMNA, SMARCB1, CFTR, LRRC56, PKD2,
ZIC3, ACVR2B, TGDS, KIAA0586, CTC1
